# RPL41

Organism: Homo sapiens
Source: Harmonizome dataset Pathway Commons Protein-Protein Interactions
Set type: interacting protein
Association: protein-protein associations from low-throughput or high-throughput protein-protein interaction data
Measurement: association by data aggregation

ribosomal protein L41. Ribosomes, the organelles that catalyze protein synthesis, consist of a small 40S subunit and a large 60S subunit. Together these subunits are composed of 4 RNA species and approximately 80 structurally distinct proteins. This gene encodes a ribosomal protein that is a component of the 60S subunit. The protein, which shares sequence similarity with the yeast ribosomal protein YL41, belongs to the L41E family of ribosomal proteins. It is located in the cytoplasm. The protein can interact with the beta subunit of protein kinase CKII and can stimulate the phosphorylation of DNA topoisomerase II-alpha by CKII. Two alternative splice variants have been identified, both encoding the same protein. As is typical for genes encoding ribosomal proteins, there are multiple processed pseudogenes of this gene dispersed through the genome. [provided by RefSeq, Jul 2008] (NCBI Entrez Gene Database, 6171)

Genes (15):
SPCS3, CTNNB1, IKBKG, MAPK14, SEC11C, HNF4A, PRNP, SPCS1, SPCS2, SRPK2, APP, SEC11A, CSNK2B, EIF1AX, UPF1

Link: http://www.ncbi.nlm.nih.gov/gene/6171
